SIM2 (SIM bHLH transcription factor 2)
Homo sapiens, ChEA3 tissue library, brain

Content: genes co-expressed with the factor in samples of this tissue

Co-expressed genes (300):
C21orf140, KRTAP11-1, UMODL1, DSCR8, SLC5A3, DSTNP1, VDAC2P1, AP000295.9, CH507-9B2.4, MX2, POLR2CP1, SAMSN1, ERG, LIPI, ABCG1, GAPDHP16, FDX1P2, METTL21AP1, LLPHP2, AF121897.4, CH507-9B2.1, CBR3, TMPRSS2, ITSN1, RPL18AP2,
AF165138.7, RPS26P5, RBM11, B3GALT5, PDXK, AP000322.53, CH507-396I9.3, DNMT3L, SON, TMEM97P1, RPL12P9, RBPMSLP, KRTAP8-1, RNGTTP1, RUNX1, FBXW11P1, SSR4P1, PCBP3, AIRE, MRPL51P2, KRTAP6-1, ICOSLG, TIMM9P2, RPS26P4, BACH1,
RP11-718M20.5, PWP2, MORC3, KCNE1, USP25, NCAM2, TRAPPC10, KRTAP8-2P, HMGN1P2, KRTAP19-8, AP001425.14, TMPRSS3, TCP10L, DSCR4, KRTAP7-1, MAP3K7CL, RP11-2H8.3, DNAJC28, ETS2, DYRK1A, RIPK4, EVA1C, CLDN8, SMIM11, TSPEAR,
ITGB2, ZNF299P, CH507-152C13.3, UBASH3A, IFNAR1, PRM1, IL10RB, PRM2, TPT1P1, SLC5A1, FTCD, DPRXP5, RPS9P1, KRTAP20-1, KCNK6, KLRD1, FAM3B, SPATA20P1, SLC6A19, RIMKLBP1, NEK4P1, ZC3H11D, RNF6P1, TMEM50B, POTEC,
TPTE, VPS26C, TRPM2, KCNE2, AP000563.2, HLCS, H2BC1, ADAMTS5, KRTAP20-4, C4BPB, AP000275.64, AGPAT3, SLFN12L, KRTAP20-3, PDE6A, AL354822.1, BRWD1, RPL37P3, PARP15, C2CD2, DIP2A, PKNOX1, DOP1B, SPATC1L, URB1,
SLC6A6P1, TOGARAM2, RDH16, DSCAM, DEFB124, SYNJ1, BP-21201H5.1, PTPN7, RNF125, RP11-153M7.3, TECRL, RP11-749H20.3, TPH2, UGT1A1, CA5A, PNPLA5, PCBP2P1, SLC37A1, ATP10B, TNFRSF9, TMC2, GALR1, PIGP, RBMX2P1, RAD23BP3,
MYOM3, ZBTB21, ERLEC1P1, GLB1L3, KRTAP20-2, PRDM15, CRACR2A, IFNAR2, OLA1P3, RP11-568K15.1, OTUD6A, NXNL2, SH3BGR, PPP1R2P2, LTN1, HSPA13, RP11-307A17.2, IFNGR2, FCRL5, BSND, ACSM2A, IKZF3, GGT6, KRTAP19-6, SNRPGP13,
HUNK, RP1-76C18.1, NIBAN3, CCDC150, REXO1L1P, TCP10L2, H2AC1, IGSF5, KCNE4, TCAF2, GADL1, ALPK1, ADARB1, WFDC1, DNAJB7, ANKLE1, RPL39P40, SEC14L6, MCOLN3, CFAP69, MCOLN2, DELEC1, CLIC6, TPTE2P2, TCF23,
NLRP11, HTN1, TMEM154, WHAMMP3, C1QTNF9, LDHAL6CP, TRAPPC3L, CYCSP42, LRRC25, AC004022.8, SLC2A5, CCL28, RSPH1, ACTR3C, KCNJ14, CH507-9B2.9, RP11-10O17.1, LINC02898, SPATA6L, GCSAML, EFCAB3, RP11-286N22.8, ARHGAP15, CLDN14, TEKT4,
RP11-484L7.2, CCDC169, PLA2G2D, SCART1, LCA5L, ZNF969P, AC009237.8, ATP5MFP1, CTCFL, KLF8, SETD4, JAM2, LCLAT1, BACE2, NECTIN4, MICB, PRRG4, APOL6, CYSLTR1, GSTO2, STARD8, LOC102723475, PTBP2, MZB1, CTD-2554C21.2,
PAXBP1, TMEM182, KRTAP8-3P, LHFPL5, SNRPGP4, SLC30A2, KLRK1, BX072566.1, MTO1, PDE9A, RP5-1000K24.2, SYNE3, AC156455.2, F2RL3, AC016712.1, VNN3P, DYNAP, ABCC13, AL138479.3, CH507-9B2.3, GABPB2, RPSAP64, AMD1P4, KCNJ6, ACSM2B,
PTGIR, TRA2A, NPAP1, METTL21EP, RP11-950K24.2, SPTLC3, GET1, SRSF6, KYNU, C2orf81, AC138517.6, AKR1B15, CCDC125, NUGGC, NOS1, CCDC122, FBXO48, HELB, GTF2IP7, PCDHA4, SPN, FGD2, LRRC74B, PKD1L2, PINLYP
